Organism: Homo sapiens
Source: ChEA3 tissue library, cervix
Content: genes co-expressed with the factor in samples of this tissue

Co-expressed genes (300):
SCAF1 STRN4 U2AF2 PTBP1 KHSRP MAP1S FKBP8 ZNF865 PPP6R1 RAVER1 SNRNP70 ZNF628 TMUB1 DVL1 ARHGDIA NACC1 PRR12 MED25 ABCD1 FBRSL1 SLC2A4RG GMEB2 KLF16 FBRS SH2B2
CDR2L SH3GL1 CPTP PCGF2 SF3A2 CSNK1G2 HSPBP1 CACTIN POLR2E CDC34 MEF2D TCF3 PDLIM7 NELFB SAMD1 MBD6 RAB11B DOHH NR2F6 R3HDM4 ZBTB7B PRCC ZYX NCOR2 PIP5K1C
HCFC1 COPE CHERP DDA1 MPND MLLT1 EMD GNB2 PRRC2A PFN1 TAF6 SGTA SEPTIN9 NR1H2 GUK1 CTU1 PTPN23 PTOV1 CARM1 CDIP1 RNF187 HSPB1 BAG6 TEAD4 B4GALT2
DCAF15 FOXP4 ZNF784 NOC4L PLPPR2 RNPEPL1 PPDPF CDC42EP1 SLX9 ZMIZ2 BTBD2 CNOT3 ZNF282 PGAP6 FSCN1 PPP2R1A TMEM86B BCL9L AKT1S1 REXO1 NAPA UBXN6 PRMT1 VPS37C TRAF7
PITPNM1 RBM42 ZC3H18 ADRM1 UBE2S WDR18 CHMP1A DOT1L ENDOG NFIC TRIM28 TTLL12 ZNF653 GNA11 SMARCA4 CCDC97 UBE2J2 POLD1 GTPBP6 AMH DDX54 FLOT2 ZNF579 NUP62 SCAND1
CLTB ERF TRIP6 IRF2BP1 GATAD2A BICRA GPC1 UBE2M CYBA TK1 BBLN SHKBP1 MAP3K10 RPL18 BCL2L12 DNAAF5 RAB35 HPCAL1 ZNRF2P1 TSPO SLC75A1 TRABD SAMD4B RANBP3 OGFR
GIT1 IP6K1 EPN1 PKN1 ARF1 SACK1H MAP2K7 AP2A1 GIPC1 CDKN2A MGAT4B NCLN CHLSN CORO1B RPL8 SSBP4 MZT2B CCDC124 FGFRL1 ELK1 NHERF2 TWF2 PPP4C ATXN2L NFKBIL1
PEX14 AURKAIP1 RNF40 SLC10A3 CIC MSLNL TSC22D4 JOSD2 KEAP1 NT5DC2 GZMM NSMF LYPLA2 CAPN15 GJC2 NHERF1 G6PD RNF126 PYCR1 SIX2 TMEM259 ZC3H3 CCDC85B SSNA1 ZNF598
USF2 NPRL3 RNF44 FBXL14 PPP5C MRPL12 ZNF837 MXD4 CTDSP1 TMEM132A DDX39A BAX WIZ PRKCSH CTU2 FURIN WNT7B BCAT2 TCEA2 SAP25 NHSL3 PHRF1 THAP4 KLC2 MIF
DAZAP1 FBXW5 ZNF768 MIDN SF3A1 TIMM13 FAM222A PFKL XAB2 MRPS12 PRR14 WBP2 PEMT RPL28 POLR2L UPF1 IRAK1 SF3B4 KCTD5 ZGPAT ZNF524 SCYL1 ATG4D INO80E MED24
PNPLA2 SQSTM1 PRR7 TSR3 SLC25A22 IMPDH1 SLC25A6 CIZ1 CRTC2 SOX18 IDH3G MAML1 SRM PAK4 PCIF1 RPUSD1 MRPL4 ELF4 MYO1C DGKZ RARA PPAN-P2RY11 RASSF7 PTMS NOC2L
SRRT AGAP3 SUPT5H ANO8 ADAT3 CRTC1 POLD2 GNG13 UBALD1 HYAL3 RUVBL2 MAPKAPK3 ST6GALNAC4 RASIP1 GBX2 MTSS2 CAPNS1 INTS15 AC112497.1 PPP1R14B CCDC61 TMEM160 ZNF703 GSK3A SPINDOC

Transcription factor: ZNF787 (zinc finger protein 787)
